Organism: Mus musculus
Source: singleCellBase
Tissue: Neural crest

Markers, PMID 31171666 (5):
- Fabp7 (fatty acid binding protein 7, brain)
- Mpz (myelin protein zero)
- Plp1 (proteolipid protein (myelin) 1)
- Sox10 (SRY (sex determining region Y)-box 10)
- Zfp488 (zinc finger protein 488)

Markers, PMID 31442438 (3):
- Fabp7 (fatty acid binding protein 7, brain)
- Plp1 (proteolipid protein (myelin) 1)
- Sox10 (SRY (sex determining region Y)-box 10)

Markers, PMID 31116992 (3):
- Dbi (diazepam binding inhibitor)
- Fabp7 (fatty acid binding protein 7, brain)
- Apoe (apolipoprotein E)

Cell type: Glial cells, Neural crest
Subtypes: Early glial cells; Glial progenitors; Satellite glial cells
Papers: Spatiotemporal structure of cell fate decisions in murine neural crest | Activation of Hedgehog Signaling Promotes Development of Mouse and Human Enteric Neural Crest Cells, Based on Single-Cell Transcriptome Analyses | An Atlas of Vagal Sensory Neurons and Their Molecular Specialization
